oxalyl-CoA decarboxylase activity
Escherichia coli K-12, Gene Ontology annotations

Catalysis of the reaction: H+ + oxalyl-CoA = CO2 + formyl-CoA.

Identifier: GO:0008949
Parent terms: is a carboxy-lyase activity
Aspect: molecular function
Evidence codes: IBA biological aspect of ancestor; IDA direct assay; IEA electronic annotation

Genes annotated directly (1):
- oxc (oxalyl-CoA decarboxylase): enables, IDA PMID:20553497; IEA; IBA
